Phenotypes WormBase 2018
Organism: Caenorhabditis elegans
Source: WormEnrichr
Each entry lists genes associated with a phenotype.

abc-1, cdc-25.1, lmn-1, alg-1, him-4, lpin-1, lin-54, let-253 (nuclear division variant WBPhenotype:0000504)
ace-2, unc-10, ace-1, snt-1, ric-1, unc-63 (acetylcholinesterase inhibitor resistant WBPhenotype:0001289)
goa-1, ace-1, egl-30, dgk-1, glr-1, dop-3 (dopamine resistant WBPhenotype:0002077)
unc-55, acr-2, npr-1, unc-43, unc-47, sek-1, dbl-1, irx-1 (GABA synaptic transmission variant WBPhenotype:0000655)
acr-2, nra-2, goa-1, unc-38, rps-19, acr-16, eat-6 (acetylcholine synaptic transmission variant WBPhenotype:0000656)
21ur-14885, egl-10, tph-1, act-5, ZK1290.18 (pathogen release variant WBPhenotype:0002172)
nlp-22, unc-31, unc-13, lite-1, egl-30, T01B6.1, acy-1 (light response variant WBPhenotype:0001897)
add-1, hsf-1, hif-1, daf-2, cep-1, mdt-15, hus-1, glp-4 (environmental stimuli induced gene expression variant WBPhenotype:0001861)
gpc-1, osm-9, adp-1, hlh-17, 21ur-5298, dop-1, dop-3 (sodium chloride adaptation defective WBPhenotype:0001446)
aex-1, aex-6, aex-4, aex-5, aex-2, aex-3 (aboc expulsion missing WBPhenotype:0001793)
daf-18, egl-3, akt-1, age-1, egl-10, egl-30 (negative chemotaxis variant WBPhenotype:0000481)
daf-2, mcp-1, age-1, ser-1, C42D8.13, apl-1 (organism physiology variant WBPhenotype:0000576)
sur-7, daf-2, age-1, natc-1, haly-1, cdf-1 (resistant to copper WBPhenotype:0000671)
grk-2, age-1, W02B3.8, egl-6, egl-4 (late stage egg laid WBPhenotype:0001483)
pdk-1, daf-2, akt-1, age-1, ins-1, avr-15, cat-2, avr-14 (enhanced taste aversion defective WBPhenotype:0001817)
clk-1, clk-3, clk-2, age-2, T08G5.1, gro-1, mev-1, mtl-2 (general pace of development variant WBPhenotype:0000043)
dhhc-10, age-2, snf-1, ppt-1, dhhc-1, dhhc-14 (thrashing increased WBPhenotype:0001481)
daf-19, zyx-1, ced-3, tba-1, emb-9, rpm-1, ahr-1 (synaptogenesis variant WBPhenotype:0000625)
let-610, let-664, air-2, cye-1, daf-9, let-662, let-395 (adult development variant WBPhenotype:0000447)
osm-7, osm-11, akt-1, cnx-1, rnf-5, ZK632.18, cup-2 (protein stabilization variant WBPhenotype:0001806)
akt-1, phb-2, phb-1, gsr-1, dve-1 (mitochondrial content decreased WBPhenotype:0002268)
lin-28, alg-1, alg-2, T07D3.10, lin-41, T07D3.11 (protein RNA interaction variant WBPhenotype:0001371)
par-6, pkc-3, anc-1, unc-26, rib-2, pyr-1, par-3 (cytoskeleton organization biogenesis variant WBPhenotype:0001345)
anc-1, mig-5, gsk-3, mom-5, dsh-2, mom-2, src-1 (nuclear anchoring variant WBPhenotype:0001997)
anc-1, glo-1, fsn-1, rpm-1, rae-1, glo-4, ppm-1.A, ppm-2 (axon termination defective WBPhenotype:0002069)
sel-8, glp-1, pen-2, aph-2, aph-1 (no anterior pharynx WBPhenotype:0000080)
dhc-1, pha-4, let-502, sptf-3, tac-1, apr-1, pept-1 (zygotic lethal WBPhenotype:0000675)
syd-9, dyc-1, dys-1, dyb-1, stn-1, apa-2, slo-1, syd-2 (evoked postsynaptic amplitude reduced WBPhenotype:0001317)
hgrs-1, arf-1, itsn-1, apa-2, mtm-1 (vesicle morphology variant WBPhenotype:0001323)
clk-1, hpa-1, uaf-1, rsks-1, cho-1, unc-29, unc-63, apa-2 (swimming variant WBPhenotype:0001700)
glp-1, eif-3.K, ant-1.1, apx-1, crn-1, mpst-7 (anterior pharynx extra cells WBPhenotype:0000151)
glp-1, mab-9, pha-4, apx-1, ceh-6 (rectal development variant WBPhenotype:0000347)
unc-116, moag-4, unc-104, arl-3, tps-2, dyf-2, arl-13 (intraflagellar transport variant WBPhenotype:0000853)
nol-6, Y47G6A.15, arr-1, npr-9, spg-7, atfs-1 (reduced pathogen accumulation WBPhenotype:0001866)
bre-4, bre-1, bre-2, itr-1, bre-5, vha-12, asp-1, tra-3 (Bacillus thuringiensis toxin resistant WBPhenotype:0001507)
xbp-1, ire-1, atf-6, haf-1, mdt-22, clpp-1, gcn-2, dve-1 (hypoxia response variant WBPhenotype:0002423)
atm-1, com-1, smc-6, smc-5, cku-80, xpf-1 (meiotic DNA double strand break formation variant WBPhenotype:0001921)
eat-3, bar-1, ensa-1, K07B1.7, dcr-1, try-5, R09F10.3 (Variant WBPhenotype:0000886)
unc-37, bar-1, mab-5, pal-1, lsy-22 (male posterior alae WBPhenotype:0001693)
dat-1, bas-1, cat-1, cat-2, cat-3, cat-4, basl-1 (dopamine deficient WBPhenotype:0000234)
